# NPR2 (natriuretic peptide receptor 2)

Organism: Homo sapiens
Source: KEA3, STRING library
Content: functional partners from STRING

Associated proteins (782):
A1BG-AS1, AAK1, ABCA4, ACAN, ACE, ACE2, ACTA1, ACTA2, ACTB, ACTBL2, ACTC1, ACTG1, ACTG2, ACTL10, ACTL6A, ACTL6B, ACTL7A, ACTL7B, ACTL8, ACTL9, ACTR10, ACTR1A, ACTR1B, ACTR2, ACTR3,
ACTR3B, ACTR3C, ACTR8, ACTRT1, ACTRT2, ACTRT3, ADCY1, ADCY10, ADCY2, ADCY3, ADCY4, ADCY5, ADCY6, ADCY7, ADCY8, ADCY9, ADCYAP1, ADM, ADORA1, ADRB1, AGTPBP1, AGTR2, AICDA, AIF1, AIF1L,
AK9, AKT1, ALB, ALDH2, ALDH7A1, ANKMY2, ANKRA2, ANKRD22, ANKS6, APC, APC2, AQR, AREG, ARF1, ARF3, ARF4, ARF5, ARF6, ARHGEF17, ARL1, ARL10, ARL11, ARL13B, ARL14, ARL15,
ARL16, ARL17A, ARL17B, ARL3, ARL4A, ARL4C, ARL4D, ARL5A, ARL5B, ARL5C, ARL6, ARL8A, ARL8B, ARL9, ARR3, ARRB1, ARRB2, AVP, AVPR1A, AVPR2, BACH2, BCL6, BLTP1, BMP15, BSN,
CABP1, CABP2, CABP4, CABP5, CABP7, CALB1, CALB2, CALCR, CALCRL, CALM1, CALM2, CALM3, CALML3, CALML4, CALML5, CALML6, CALN1, CAMKK1, CAMKK2, CAP1, CAP2, CARD11, CASKIN2, CAT, CAV3,
CAVIN3, CBARP, CCDC186, CD19, CD38, CD40, CD40LG, CD47, CD5, CD79A, CD79B, CD8B, CD93, CDC16, CDC42, CELSR3, CETN1, CETN2, CETN3, CFL1, CFL2, CFTR, CHP1, CHP2, CHST13,
CIB1, CIB2, CIB3, CIB4, CLCNKA, CLCNKB, CLDN16, CLDN19, CLXN, CNBD2, CNGA1, CNGA2, CNGA3, CNGB1, CNGB3, CNOT2, CNTNAP1, COL11A2, CORIN, CORO2B, CORO6, CPLANE2, CPVL, CR1, CR1L,
CR2, CTSA, CTSB, CTSC, CTSH, CTSK, CTSL, CTSS, CTSV, CTSZ, CXCL13, CXCR4, CXCR5, CYCS, CYGB, DAAM2, DBT, DBX1, DCLRE1A, DDAH1, DDX41, DGKA, DIRAS1, DIRAS2, DIRAS3,
DKK3, DLG4, DNAJB6, DNAJC27, DPP4, DRC2, DRC8, DSTN, EDN1, EDN3, EDNRA, EDNRB, EEF2, EFCAB11, EFCAB13, EFCAB3, EFCAB6, EFCAB7, EFCAB9, EGF, EGR1, EMD, ENDOG, ENPP1, ENPP3,
ENTPD1, ENTPD3, ENTPD8, ERAS, EREG, EXD2, EXOG, F2, FAM20A, FAS, FBXL7, FBXO4, FER1L6, FGFR3, FMN1, FN1, FOXP1, FOXP3, FREM2, FSHR, FURIN, FXYD2, GAPDH, GATA4, GBA1,
GCA, GCDH, GCG, GCH1, GDE1, GDF5, GDF9, GDPD1, GDPD2, GDPD3, GDPD4, GDPD5, GEM, GIPC1, GIPC2, GIPC3, GNA11, GNA12, GNA13, GNA14, GNA15, GNAI1, GNAI2, GNAI3, GNAL,
GNAO1, GNAQ, GNAS, GNAT1, GNAT2, GNAT3, GNAZ, GNB1, GNB2, GNB3, GNB4, GNB5, GPCPD1, GPD2, GPN2, GPR12, GPR183, GPR3, GPSM1, GRID2IP, GRIN1, GRK1, GRK7, GSX1, GUCA1A,
GUCA1B, GUCA1C, GUCA2A, GUCA2B, GUCY1A1, GUCY1A2, GUCY1B1, GUCY2C, GUCY2D, GUCY2F, GUF1, HACE1, HARS2, HCN3, HERC2, HESX1, HMOX1, HMOX2, HPCA, HPCAL1, HPCAL4, HR, HRAS, HSH2D, HSP90AA1,
HSP90AB1, HSP90B1, HSPB6, ICOS, IDE, IFT88, IGF1, IL21, IL4, INHA, INS, IP6K1, IP6K2, IP6K3, IPMK, IRAG1, IRF4, ITPA, ITPKB, KCNIP1, KCNIP2, KCNIP3, KCNIP4, KCNJ1, KCNMA1,
KCNU1, KIDINS220, KMT5A, KNG1, KRAS, KXD1, LAMA2, LAMC1, LAMC3, LGALS16, LONRF2, LPAR1, MAEA, MAP2K1, MAPK1, MAPK11, MAPK12, MAPK13, MAPK14, MAPK15, MAPK3, MAPK4, MAPK6, MAPK7, MAST1,
MB, MCM3AP, MDN1, MET, MMD, MME, MOCS1, MRAS, MRRF, MS4A1, MST1R, MSTN, MUC7, MYC, MYL1, MYL10, MYL11, MYL12A, MYL12B, MYL2, MYL3, MYL4, MYL5, MYL6, MYL6B,
MYL7, MYL9, MYLK, MYO1E, MYO1F, NCALD, NCAPH, NCS1, NEK2, NF1, NHLRC2, NKPD1, NME1, NME1-NME2, NME2, NME3, NME4, NME6, NME7, NOS1, NOS2, NOS3, NPPA, NPPB, NPPC,
NPR1, NPR3, NPTXR, NPY, NRAS, NRG2, NTF3, NTF4, NTNG1, NUDT2, OCM, OCM2, OSTN, OXT, PAQR8, PAX5, PCNP, PDC, PDCD1, PDCD2, PDE10A, PDE11A, PDE1A, PDE1B, PDE1C,
PDE2A, PDE3A, PDE3B, PDE4A, PDE4B, PDE4C, PDE4D, PDE5A, PDE6A, PDE6B, PDE6C, PDE6D, PDE6G, PDE6H, PDE7A, PDE7B, PDE8A, PDE8B, PDE9A, PDIA3, PDK2, PGC, PI4KA, PIM1, PKHD1L1,
PKLR, PKM, PLA2G4E, PLD1, PLD2, PLEKHS1, PLXNA1, PLXNA2, PLXNA3, PLXNA4, PLXNB1, PLXNB2, PLXNB3, PLXNC1, PLXND1, PNPLA6, PNPLA7, POLR1A, POLR1B, POLR1C, POLR1D, POLR1E, POLR1F, POLR1H, POLR2A,
POLR2B, POLR2C, POLR2D, POLR2E, POLR2F, POLR2G, POLR2H, POLR2I, POLR2J, POLR2J3, POLR2K, POLR2L, POLR3A, POLR3B, POLR3C, POLR3D, POLR3E, POLR3F, POLR3G, POLR3GL, POLR3H, POLR3K, POMC, POTEB2, POTEC,
POTED, POTEE, POTEF, POTEG, POTEH, POTEI, POTEJ, POTEM, PPIP5K2, PPP1R14A, PPP1R3F, PPP3CA, PPP3CB, PPP3CC, PPP3R1, PPP3R2, PPP5C, PPP5D1P, PRDM1, PRKACA, PRKACB, PRKACG, PRKAG1, PRKAG2, PRKAG3,
PRKAR1A, PRKAR1B, PRKAR2A, PRKAR2B, PRKCB, PRKG1, PRKG2, PRKX, PRLHR, PRODH, PRPH2, PTGER1, PTGIR, PTH, PTPN11, PTPN21, PTPN23, PTPN4, PTPN9, PTPRB, PTPRC, PTPRM, PTPRN, PTPRU, PVALB,
PWWP3B, RAB11A, RAB11B, RAB12, RAB14, RAB24, RAB25, RAB2A, RAB2B, RAB39A, RAB39B, RAB42, RAB4A, RAB4B, RABL2A, RABL2B, RAC1, RAC2, RAC3, RACK1, RALA, RALB, RAP1A, RAP1B, RAP2A,
RAP2B, RAP2C, RAPGEF3, RAPGEF4, RASD1, RASD2, RASGRF2, RASL10A, RASL10B, RASL11A, RASL11B, RASL12, RBMS1, RBMS2, RCVRN, RDH8, REM1, REM2, REN, RERG, RERGL, RFXANK, RGS11, RGS9, RGS9BP,
RHBDL3, RHEB, RHEBL1, RHO, RHOA, RHOB, RHOBTB1, RHOBTB2, RHOBTB3, RHOC, RHOD, RHOF, RHOG, RHOH, RHOJ, RHOQ, RHOT1, RHOT2, RHOU, RHOV, RIT1, RIT2, RND1, RND2, RND3,
ROBO3, ROM1, RPL19, RPS6KB1, RPS6KB2, RPTOR, RRAD, RRAS, RRAS2, RREB1, S100B, S1PR2, SAG, SBF1, SBF2, SCGN, SCNN1B, SCPEP1, SCT, SDC1, SEC61B, SEMA3A, SEMA3B, SEMA3C, SEMA3D,
SEMA3E, SEMA3F, SEMA3G, SEMA4A, SEMA4B, SEMA4C, SEMA4D, SEMA4F, SEMA4G, SEMA5A, SEMA5B, SEMA6A, SEMA6B, SEMA6C, SEMA6D, SEMA7A, SERPINB2, SERPINB5, SERPINB7, SERPINB8, SFN, SGK1, SGK2, SGK3, SH3PXD2A,
SH3PXD2B, SHANK1, SHOX, SIL1, SLC10A7, SLC12A3, SLC14A2, SLC24A1, SLC24A2, SLC2A10, SLC2A12, SLC2A13, SLC2A6, SLC2A8, SLC3A2, SLC6A1, SLC6A8, SLC6A9, SLC9A1, SLC9A2, SLC9A3, SMO, SMTNL1, SNCG, SOD2,
SORD, SPAG8, SPATA21, SPDYA, SPN, SST, SSTR1, SSTR2, STK32A, STK32B, STK32C, STK38, STK38L, SUGT1, TECTB, TESC, THY1, TMEM214, TMEM68, TMEM8B, TMEM94, TNFSF13B, TNNC1, TNNC2, TPH1,
TRAP1, TRIM23, TRIM69, TRPM6, TRPM7, UBE2M, UNC119, UNC5C, UNG, USH2A, USP32, VASP, VEGFA, VIP, VIPR1, VIPR2, VMAC, VSNL1, VWA8, WDR31, WDTC1, XK, XKR4, XPO1, YWHAB,
YWHAE, YWHAG, YWHAH, YWHAQ, YWHAZ, ZDHHC6, ZNF180
